SKP1
Homo sapiens, miEAA, miRTarBase mature

microRNAs (24):
- hsa-miR-1200
- hsa-miR-1301-3p
- hsa-miR-151a-5p
- hsa-miR-197-3p
- hsa-miR-1976
- hsa-miR-2681-5p
- hsa-miR-3123
- hsa-miR-3149
- hsa-miR-377-5p
- hsa-miR-379-3p
- hsa-miR-411-5p
- hsa-miR-4282
- hsa-miR-4324
- hsa-miR-4735-5p
- hsa-miR-4775
- hsa-miR-493-3p
- hsa-miR-544b
- hsa-miR-548c-3p
- hsa-miR-5692a
- hsa-miR-590-3p
- hsa-miR-6086
- hsa-miR-655-5p
- hsa-miR-6761-5p
- hsa-miR-6832-5p
